# BRISC complex

Organism: Xenopus laevis
Source: Gene Ontology annotations
Aspect: cellular component
Evidence codes: IEA electronic annotation; ISS sequence or structural similarity

A protein complex that contains the FAM175B/ABRO1, BRCC3/BRCC36, BRE/BRCC45 and MERIT40/NBA1 proteins, and specifically cleaves K63-linked polyubiquitin chains.

Genes annotated directly (3):
- babam1.L (BRISC and BRCA1 A complex member 1 L homeolog): part of, IEA; ISS
- brcc3.L (BRCA1/BRCA2-containing complex subunit 3 L homeolog): part of, IEA; ISS
- babam2.L (BRISC and BRCA1 A complex member 2 L homeolog): part of, IEA; ISS

Identifier: GO:0070552
Parent terms: is a nuclear protein-containing complex
